SRMS (src-related kinase lacking C-terminal regulatory tyrosine and N-terminal myristylation sites)
Homo sapiens, PTMsigDB

Category: kinase substrate sites from in vitro kinase-to-phosphosite screens

Substrates and sites (70):
- MCRIP1 (MAPK regulated corepressor interacting protein 1): Y41
- TXNRD1 (thioredoxin reductase 1): Y163
- RAB7A (RAB7A, member RAS oncogene family): Y183
- DIDO1 (death inducer-obliterator 1): Y1700
- POLR2B (RNA polymerase II subunit B): Y845
- ATG2B (autophagy related 2B): Y264
- UPF3B (UPF3B regulator of nonsense mediated mRNA decay): Y117
- PLEC (plectin): Y3225
- OCIAD1 (OCIA domain containing 1): Y199
- EPB41L2 (erythrocyte membrane protein band 4.1 like 2): Y623
- DPH6 (diphthamine biosynthesis 6): Y97
- ARHGEF10 (Rho guanine nucleotide exchange factor 10): Y1244
- SCAMP3 (secretory carrier membrane protein 3): Y35
- PSMB5 (proteasome 20S subunit beta 5): Y125
- PARVA (parvin alpha): Y124
- EWSR1 (EWS RNA binding protein 1): Y222
- MOB1B (MOB kinase activator 1B): Y26
- CLTC (clathrin heavy chain): Y1477
- LPP (LIM domain containing preferred translocation partner in lipoma): Y317; Y296; Y297
- PPFIBP1 (PPFIB scaffold protein 1): Y798
- ELP3 (elongator acetyltransferase complex subunit 3): Y132
- SPTBN1 (spectrin beta, non-erythrocytic 1): Y777
- G6PD (glucose-6-phosphate dehydrogenase): Y112
- LRRFIP1 (LRR binding FLII interacting protein 1): Y541
- NFKB1 (nuclear factor kappa B subunit 1): Y60
- ABLIM1 (actin binding LIM protein 1): Y57
- ATP5F1B (ATP synthase F1 subunit beta): Y418
- TJP1 (tight junction protein 1): Y986; Y669; Y1115
- PPP5C (protein phosphatase 5 catalytic subunit): Y313
- CDC5L (cell division cycle 5 like): Y511
- PXN (paxillin): Y88
- E9PLY5: Y23
- RFC2 (replication factor C subunit 2): Y34
- ROBO1 (roundabout guidance receptor 1): Y1014
- CFAP97 (cilia and flagella associated protein 97): Y292
- DSTN (destrin, actin depolymerizing factor): Y82; Y85
- BCAR1 (BCAR1 scaffold protein, Cas family member): Y280
- FLNA (filamin A): Y1604; Y2371
- PPP1R2 (protein phosphatase 1 regulatory inhibitor subunit 2): Y114
- CTNND1 (catenin delta 1): Y257; Y221; Y865
- PRRC2B (proline rich coiled-coil 2B): Y1141
- NELFE (negative elongation factor complex member E): Y367
- SPTLC2 (serine palmitoyltransferase long chain base subunit 2): Y557
- NOTCH2 (notch receptor 2): Y2470
- CLINT1 (clathrin interactor 1): Y293
- SF3A3 (splicing factor 3a subunit 3): Y479
- HNRNPR (heterogeneous nuclear ribonucleoprotein R): Y431
- ATP2B1 (ATPase plasma membrane Ca2+ transporting 1): Y1093
- AMPD2 (adenosine monophosphate deaminase 2): Y116
- PGRMC1 (progesterone receptor membrane component 1): Y180
- LSR (lipolysis stimulated lipoprotein receptor): Y379
- HTATSF1 (HIV-1 Tat specific factor 1): Y650
- GBE1 (1,4-alpha-glucan branching enzyme 1): Y200
- ACBD3 (acyl-CoA binding domain containing 3): Y492
- GSR (glutathione-disulfide reductase): Y289
- EMD (emerin): Y161; Y95
- DSG2 (desmoglein 2): Y968
- DNAJC5 (DnaJ heat shock protein family (Hsp40) member C5): Y149
- RRM1 (ribonucleotide reductase catalytic subunit M1): Y232
- PCYOX1 (prenylcysteine oxidase 1): Y421
- ACP1 (acid phosphatase 1): Y132; Y143
- PSMD9 (proteasome 26S subunit, non-ATPase 9): Y41
- HNRNPUL1 (heterogeneous nuclear ribonucleoprotein U like 1): Y68
- LYSMD2 (LysM domain containing 2): Y117
- PDLIM1 (PDZ and LIM domain 1): Y306
- BAIAP2L1 (BAR/IMD domain containing adaptor protein 2 like 1): Y380
- NOAZFP (nucleolar atypical zinc finger): Y315
- RBM17 (RNA binding motif protein 17): Y214
- RCC1L (RCC1 like): Y216
- PSMA2 (proteasome 20S subunit alpha 2): Y76
